Disease: congenital myopathy 14
Species: Drosophila melanogaster
Database: Alliance of Genome Resources disease annotations
Description: A congenital myopathy that is characterized by onset of severe muscle weakness apparent at birth and sometimes in utero and that has material basis in homozygous mutation in the MYL1 gene on chromosome 2q32. Affected infants have difficulty breathing independently and usually require mechanical ventilation for variable lengths of time.
Identifier: DOID:0081346
Synonyms: CMYO14; CMYP14; Congenital Myopathy with Fast-Twitch (Type ii) Fiber Atrophy; congenital myopathy with reduced type 2 muscle fibers; MYL1-RELATED CONDITION; MYOFTA
Parent terms: is a autosomal recessive disease; is a congenital myopathy; is a atrophic muscular disease
Evidence codes: IEA electronic annotation

Associated genes (1):
- Mlc-c (Myosin light chain cytoplasmic): implicated via orthology, IEA based on MYL1 (Hsa)
